# regulation of natural killer cell proliferation

Organism: Homo sapiens
Source: Harmonizome dataset GO Biological Process Annotations 2023
Set type: biological process
Association: gene-biological process associations from curated gene annotations
Measurement: association by literature curation

Any process that modulates the frequency, rate or extent of natural killer cell proliferation. (Gene Ontology, GO_0032817)

Genes (10):
- TYK2 (tyrosine kinase 2)
- JAK2 (Janus kinase 2)
- IL23R (interleukin 23 receptor)
- HLA-E (major histocompatibility complex, class I, E)
- IL12B (interleukin 12B)
- IL23A (interleukin 23 subunit alpha)
- LEP (leptin)
- PTPN22 (protein tyrosine phosphatase non-receptor type 22)
- FCGR3A (Fc gamma receptor IIIa)
- IL18 (interleukin 18)

Link: http://amigo.geneontology.org/amigo/term/GO_0032817
